Organism: Homo sapiens
Source: Enrichr library lncHUB lncRNA Co-Expression
Set type: genes whose expression correlates most with the named gene across public RNA-seq samples
Resource: https://amp.pharm.mssm.edu/lnchub/

Genes (100):
- IL17REL (interleukin 17 receptor E like)
- LELP1 (late cornified envelope like proline rich 1)
- RELB (RELB proto-oncogene, NF-kB subunit)
- ACTL7A (actin like 7A)
- HMGB4 (high mobility group box 4)
- TALDO1 (transaldolase 1)
- UBQLN3 (ubiquilin 3)
- SCP2D1 (SCP2 sterol binding domain containing 1)
- FEZF2 (FEZ family zinc finger 2)
- TSSK1B (testis specific serine kinase 1B)
- CCDC70 (coiled-coil domain containing 70)
- PTGIR (prostaglandin I2 receptor)
- SPATA3 (spermatogenesis associated 3)
- TEX38 (testis expressed 38)
- KREMEN2 (kringle containing transmembrane protein 2)
- ACSBG2 (acyl-CoA synthetase bubblegum family member 2)
- UBL4B (ubiquitin like 4B)
- P3R3URF (PIK3R3 upstream open reading frame)
- TNP2 (transition protein 2)
- CALML5 (calmodulin like 5)
- IQCF3 (IQ motif containing F3)
- C10orf53 (chromosome 10 open reading frame 53)
- OR56A1 (olfactory receptor family 56 subfamily A member 1)
- C10orf62 (chromosome 10 open reading frame 62)
- TPD52L3 (TPD52 like 3)
- ACTRT2 (actin related protein T2)
- CYLC2 (cylicin 2)
- OR56A3 (olfactory receptor family 56 subfamily A member 3)
- ACTL7B (actin like 7B)
- FAM24A (family with sequence similarity 24 member A)
- RHBDL1 (rhomboid like 1)
- TEX53 (testis expressed 53)
- CCDC42 (coiled-coil domain containing 42)
- CCT8L2 (chaperonin containing TCP1 subunit 8 like 2)
- PRKACG (protein kinase cAMP-activated catalytic subunit gamma)
- OC90 (otoconin 90)
- C10orf120 (chromosome 10 open reading frame 120)
- ANKRD7 (ankyrin repeat domain 7)
- TSACC (TSSK6 activating cochaperone)
- PHF7 (PHD finger protein 7)
- TEX12 (testis expressed 12)
- TMCO5A (transmembrane and coiled-coil domains 5A)
- POM121L12 (POM121 transmembrane nucleoporin like 12)
- CCDC28B (coiled-coil domain containing 28B)
- OR6A2 (olfactory receptor family 6 subfamily A member 2)
- DNAJB8 (DnaJ heat shock protein family (Hsp40) member B8)
- KIF2B (kinesin family member 2B)
- CIMIP4 (ciliary microtubule inner protein 4)
- PGK2 (phosphoglycerate kinase 2)
- SPEM2 (SPEM family member 2)
- RNF151 (ring finger protein 151)
- SOX14 (SRY-box transcription factor 14)
- IQCF2 (IQ motif containing F2)
- ADAM30 (ADAM metallopeptidase domain 30)
- FSCB (fibrous sheath CABYR binding protein)
- GZMA (granzyme A)
- H1-7 (H1.7 linker histone)
- CAPZA3 (capping actin protein of muscle Z-line subunit alpha 3)
- SPATA19 (spermatogenesis associated 19)
- IBA57 (iron-sulfur cluster assembly factor IBA57)
- PPP3R2 (protein phosphatase 3 regulatory subunit B, beta)
- C16orf78 (chromosome 16 open reading frame 78)
- SPPL2C (signal peptide peptidase like 2C)
- ODF1 (outer dense fiber of sperm tails 1)
- MBD3L3 (methyl-CpG binding domain protein 3 like 3)
- SAXO1 (stabilizer of axonemal microtubules 1)
- GARIN3 (golgi associated RAB2 interactor family member 3)
- IRGC (immunity related GTPase cinema)
- TAMALIN (trafficking regulator and scaffold protein tamalin)
- ACTL9 (actin like 9)
- PRM2 (protamine 2)
- NTHL1 (nth like DNA glycosylase 1)
- ZPBP (zona pellucida binding protein)
- PRM1 (protamine 1)
- GK2 (glycerol kinase 2)
- CETN1 (centrin 1)
- SPEM1 (spermatid maturation 1)
- BPIFA3 (BPI fold containing family A member 3)
- SUN5 (Sad1 and UNC84 domain containing 5)
- NEIL3 (nei like DNA glycosylase 3)
- CMTM2 (CKLF like MARVEL transmembrane domain containing 2)
- BOD1L2 (biorientation of chromosomes in cell division 1 like 2)
- AIRE (autoimmune regulator)
- PRR30 (proline rich 30)
- PRM3 (protamine 3)
- C16orf82 (chromosome 16 open reading frame 82)
- CD8B2 (CD8B family member 2)
- QTGAL (queuosine-tRNA galactosyltransferase)
- TRAF2 (TNF receptor associated factor 2)
- SSMEM1 (serine rich single-pass membrane protein 1)
- SEPTIN12 (septin 12)
- ZNRF4 (zinc and ring finger 4)
- TEX51 (testis expressed 51)
- PDHA2 (pyruvate dehydrogenase E1 subunit alpha 2)
- OVOL3 (ovo like zinc finger 3)
- KEL (Kell metallo-endopeptidase (Kell blood group))
- TEX44 (testis expressed 44)
- TKTL2 (transketolase like 2)
- LRCOL1 (leucine rich colipase like 1)
- IZUMO4 (IZUMO family member 4)

Set: LINC02366
